Organism: Homo sapiens
Source: DrugCentral

Targets (8):
- MERTK (MER proto-oncogene, tyrosine kinase): inhibitor; pIC50 8.52; kinase
- RET (ret proto-oncogene): pIC50 8.47; kinase
- FLT3 (fms related receptor tyrosine kinase 3): inhibitor; mechanism of action; pIC50 8.301; kinase
- NTRK1 (neurotrophic receptor tyrosine kinase 1): inhibitor; pIC50 8.96; kinase
- ROS1 (ROS proto-oncogene 1, receptor tyrosine kinase): pIC50 8.72; kinase
- ALK (ALK receptor tyrosine kinase): pIC50 8.82; kinase
- LTK (leukocyte receptor tyrosine kinase): inhibitor; pIC50 9.7; kinase
- AXL (AXL receptor tyrosine kinase): inhibitor; pIC50 9.1; kinase

Compound: gilteritinib
